Organism: Homo sapiens
Source: ChEA3 tissue library, liver
Content: genes co-expressed with the factor in samples of this tissue

Co-expressed genes (300):
SETD2, ZSCAN30, ZNF445, NF1, AGO3, ZKSCAN8, REV3L, DMTF1, KMT2A, VPS13B, GOLGB1, UBN2, NR2C2, PEAK1, LATS1, ZFC3H1, NIPBL, USP34, SHPRH, RNF169, PHC3, KMT2C, ANKRD17, RICTOR, INTU,
NKTR, BIRC6, TASOR2, ATXN7, MED13L, WDFY3, ZNF562, ZNF519, BRAF, RP11-274B21.1, MED13, ZNF264, AL023806.1, BLTP1, KANSL1, YLPM1, TAF1, NOPCHAP1, ZNF507, CLASP2, RP11-188C12.2, KANSL1L, TNKS, LRCH3, ZNF37BP,
STK33, TMEM182, KIAA1328, FAM228B, BRWD1, OTUD4, FAM13B, AFF4, FRK, NCBP3, DYRK1A, GPATCH2L, RBM28, DDHD1, RPAP2, KDM3B, RGPD8, ATAD2B, SCAF8, INO80D, ZNF736, SMG1, SPG11, DMXL1, TIGD1,
HEATR5B, KPNA5, HECTD4, DICER1, ATP9B, ASH1L, ADAMTSL3, MYSM1, TTC21B, AFF1, FSIP2, MKLN1, ARID2, UNC80, ZNF510, ZNF493, QSER1, MBD5, RALGAPB, EP300, MIPOL1, SON, UBR5, CYB5R5, RAB11FIP1P1,
SFT2D2, VPS13C, TBCK, ZNF471, VPS13D, NPIPB9, EPC2, SP1, LPP, PAXBP1, TRIP12, ABI2, MARF1, DPY19L3, ZNF407, ZNF780B, HIVEP1, NSD1, PCF11, NFAT5, PUM2, CTD-2554C21.2, EPG5, KRIT1, SETX,
ZNF623, ATXN3, RBM12B, GK5, PCNX4, MLANA, MYCBP2, STRN, ZNF8, UBXN7, CFAP69, PIKFYVE, CHD9, CDK13, ZNF708, SETD5, MON2, XRN1, UHRF2, ASTN2, NSD3, SPEN, BRD10, NAA25, SREK1,
ZNF417, ZNF37A, CHD6, RABGAP1, USP49, CCDC144BP, FER, SCAF11, ZNF594, ARID1B, MGA, ZNF236, EMSY, RP11-9J18.1, CEP290, CEP97, UTRN, KAT6A, CCDC14, SHISA9, FAM241A, ZNF609, CHD1, TBC1D32, ASXL2,
MDM4, OGT, ZBTB37, DDX6, PCM1, PTAR1, CHD2, SECISBP2L, LCLAT1, HTN1, SPATA31G1, NPAP1, CSPG4P12, CDC42BPA, SZT2, GADL1, DDX17, HELB, DST, RANBP2, RC3H1, MTR, INO80, ELK4, VPS13A,
FGF13, LRRTM2, ZNF782, USP37, DNAJC10, TET3, ERC1, POU2F1, DDX50P1, NPHP3, RBM26, RALGAPA1, TBC1D8B, SLF2, ZC3H11D, RAPGEF6, ATM, MRTFB, SYNJ1, ZNF225, CNOT1, BRWD3, LCOR, ODF2L, AKAP11,
LDHAL6CP, ZZZ3, WTIP, TMEM131, ZNF587B, AHCTF1, OGA, ZNF841, RP11-1023L17.1, TLK2, CEP95, DCAF16, ALMS1, CFLAR, SRRM2, GIGYF2, YTHDC2, RELCH, TRPM7, ZNF667, FRYL, USP9X, MLLT10, PRDM2, TRRAP,
POU5F2, ATXN1, TAS2R30, CCDC125, NUP153, FBXO11, RP11-484L7.2, BDP1, APOL4, LRBA, PPP1R12B, PHF3, UBR2, PRP4K, PCDHA4, SMAD2, LNPEP, CLASP1, ARFGEF1, NEDD4, PSME4, BTAF1, TCF12, ATG2B, AGO2,
SMCHD1, B4GALNT2, RP11-455G16.1, MDN1, MAGI3, BAZ2B, NPIPB4, MED23, TRIM33, ZNF197, SF3B1, BMPR2, LRRC37A3, KIAA0825, ZMYM4, RABEP1, SENP6, DOP1A, PRR14L, EYA3, PSMD10P1, HIPK1, FKTN, SPEF2, USP33

Transcription factor: ZNF621 (zinc finger protein 621)
